Curated Gene Ontology annotations of one organism
Evidence codes: ISS sequence or structural similarity

mitochondrial electron transport, NADH to ubiquinone (biological process, GO:0006120)
- MT-ND3 (NADH-ubiquinone oxidoreductase chain 3): involved in, ISS

NADH dehydrogenase (ubiquinone) activity (molecular function, GO:0008137)
- MT-ND3: enables, ISS

mitochondrial inner membrane (cellular component, GO:0005743)
- MT-ND3: located in, ISS

Organism: Ochrotomys nuttalli
